HP_HIGH_MYOPIA
Homo sapiens, MSigDB 2026.2.Hs, Human Phenotype Ontology

High myopia. A severe form of myopia with greater than -6.00 diopters. [HPO_CONTRIBUTOR:DDD_ncarter]

Exact source: HP:0011003

Members (113):
- IDH3G (isocitrate dehydrogenase (NAD(+)) 3 non-catalytic subunit gamma)
- ADAMTS10 (ADAM metallopeptidase with thrombospondin type 1 motif 10)
- ATP6V0A2 (ATPase H+ transporting V0 subunit a2)
- FGFR3 (fibroblast growth factor receptor 3)
- ELOVL4 (ELOVL fatty acid elongase 4)
- GZF1 (GDNF inducible zinc finger protein 1)
- NHEJ1 (non-homologous end joining factor 1)
- ZNF408 (zinc finger protein 408)
- PRIMPOL (primase and DNA directed polymerase)
- DPH5 (diphthamide biosynthesis 5)
- PDE6H (phosphodiesterase 6H)
- P4HA2 (prolyl 4-hydroxylase subunit alpha 2)
- FEM1B (fem-1 homolog B)
- ATP6V1E1 (ATPase H+ transporting V1 subunit E1)
- HS6ST2 (heparan sulfate 6-O-sulfotransferase 2)
- HERC1 (HECT and RLD domain containing E3 ubiquitin protein ligase family member 1)
- KAT5 (lysine acetyltransferase 5)
- MAF (MAF bZIP transcription factor)
- EXOSC2 (exosome component 2)
- UBAP1L (ubiquitin associated protein 1 like)
- RIN2 (Ras and Rab interactor 2)
- ATP6V1A (ATPase H+ transporting V1 subunit A)
- LTBP2 (latent transforming growth factor beta binding protein 2)
- CRYAB (crystallin alpha B)
- MANF (mesencephalic astrocyte derived neurotrophic factor)
- TMEM216 (transmembrane protein 216)
- PRDM5 (PR/SET domain 5)
- COX7B (cytochrome c oxidase subunit 7B)
- CCNQ (cyclin Q)
- IRX5 (iroquois homeobox 5)
- EFL1 (elongation factor like GTPase 1)
- ASPH (aspartate beta-hydroxylase)
- SLC39A5 (solute carrier family 39 member 5)
- CYP1B1 (cytochrome P450 family 1 subfamily B member 1)
- RPGR (retinitis pigmentosa GTPase regulator)
- ZNF469 (zinc finger protein 469)
- ADAMTS17 (ADAM metallopeptidase with thrombospondin type 1 motif 17)
- POMGNT1 (protein O-linked mannose N-acetylglucosaminyltransferase 1 (beta 1,2-))
- IPO8 (importin 8)
- ARR3 (arrestin 3)
- COL18A1 (collagen type XVIII alpha 1 chain)
- CNGB3 (cyclic nucleotide gated channel subunit beta 3)
- ADAMTSL4 (ADAMTS like 4)
- CFAP20 (cilia and flagella associated protein 20)
- AMOTL1 (angiomotin like 1)
- PTBP1 (polypyrimidine tract binding protein 1)
- COL2A1 (collagen type II alpha 1 chain)
- CPSF1 (cleavage and polyadenylation specific factor 1)
- RECQL4 (RecQ like helicase 4)
- COL9A3 (collagen type IX alpha 3 chain)
- DOHH (deoxyhypusine hydroxylase)
- POLR3B (RNA polymerase III subunit B)
- NDP (norrin cystine knot growth factor NDP)
- BAP1 (BRCA1 associated deubiquitinase 1)
- DOT1L (DOT1 like histone lysine methyltransferase)
- PPP2R5C (protein phosphatase 2 regulatory subunit B'gamma)
- COL9A2 (collagen type IX alpha 2 chain)
- RPL10 (ribosomal protein L10)
- MYOC (myocilin)
- ERBB3 (erb-b2 receptor tyrosine kinase 3)
- FBXO11 (F-box protein 11)
- NMNAT1 (nicotinamide nucleotide adenylyltransferase 1)
- FBN1 (fibrillin 1)
- TBC1D24 (TBC1 domain family member 24)
- PNPLA6 (patatin like domain 6, lysophospholipase)
- HCCS (holocytochrome c synthase)
- LAMB2 (laminin subunit beta 2)
- NDUFB11 (NADH:ubiquinone oxidoreductase subunit B11)
- B4GALT1 (beta-1,4-galactosyltransferase 1)
- TGFBI (transforming growth factor beta induced)
- COL9A1 (collagen type IX alpha 1 chain)
- ZFX (zinc finger protein X-linked)
- LOXL3 (lysyl oxidase like 3)
- LRPAP1 (LDL receptor related protein associated protein 1)
- RP2 (RP2 activator of ARL3 GTPase)
- BLOC1S3 (biogenesis of lysosomal organelles complex 1 subunit 3)
- GLRA2 (glycine receptor alpha 2)
- DAG1 (dystroglycan 1)
- CLN3 (CLN3 lysosomal/endosomal transmembrane protein, battenin)
- PAX2 (paired box 2)
- ZNF644 (zinc finger protein 644)
- ITGAV (integrin subunit alpha V)
- SLITRK6 (SLIT and NTRK like family member 6)
- SCO2 (synthesis of cytochrome C oxidase 2)
- MFSD8 (major facilitator superfamily domain containing 8)
- COL11A1 (collagen type XI alpha 1 chain)
- GPR179 (G protein-coupled receptor 179)
- PAK2 (p21 (RAC1) activated kinase 2)
- TTC8 (tetratricopeptide repeat domain 8)
- FSD1L (fibronectin type III and SPRY domain containing 1 like)
- TTR (transthyretin)
- PPOX (protoporphyrinogen oxidase)
- ASXL1 (ASXL transcriptional regulator 1)
- EFEMP1 (EGF-like fibulin extracellular matrix protein 1)
- NYX (nyctalopin)
- MSL2 (MSL complex subunit 2)
- CYP4V2 (cytochrome P450 family 4 subfamily V member 2)
- HYAL2 (hyaluronidase 2)
- TTLL5 (tubulin tyrosine ligase like 5)
- POC1B (POC1 centriolar protein B)
- TBC1D32 (TBC1 domain family member 32)
- CRIPT (CXXC repeat containing interactor of PDZ3 domain)
- FZD5 (frizzled class receptor 5)
- LRIT3 (leucine rich repeat, Ig-like and transmembrane domains 3)
- VPS50 (VPS50 subunit of EARP/GARPII complex)
- LRP2 (LDL receptor related protein 2)
- COL11A2 (collagen type XI alpha 2 chain)
- P3H2 (prolyl 3-hydroxylase 2)
- ACBD6 (acyl-CoA binding domain containing 6)
- SMS (spermine synthase)
- RAB28 (RAB28, member RAS oncogene family)
- KDM6B (lysine demethylase 6B)
- NFIX (nuclear factor I X)
